ICT1 (Saccharomyces cerevisiae): relations recorded in curated interaction databases

ICT1 interacts with CCR4 (BioGRID) [PMID 29158339].